# osteoglophonic dysplasia

Organism: Rattus norvegicus
Source: Rat Genome Database disease ontology annotations
Evidence codes: ISO sequence orthology

An osteochondrodysplasia characterized by rhizomelic dwarfism, craniosynostosis, prominent supraorbital ridge, depressed nasal bridge, nonossifying bone lesions, and multiple unerupted teeth that has material basis in heterozygous missense mutation in the FGFR1 gene on chromosome 8p11.23.

Genes annotated directly (1):
- Fgfr1 (Fibroblast growth factor receptor 1): ISO from CTD; ISO from OMIM; ISO from ClinVar PMID:10861678; 1 more

Identifier: DOID:0111532
Synonyms: Fairbank-Keats syndrome; OGD; osteoglophonic dwarfism
Parent terms: is a autosomal dominant disease; is a osteochondrodysplasia
